Organism: Schizosaccharomyces pombe
Source: Gene Ontology annotations
Aspect: molecular function
Evidence codes: IDA direct assay

Genes annotated directly (2):
- cca1 (tRNA nucleotidyltransferase): enables, IDA PMID:30528393
- ras1 (GTPase Ras1): enables, IDA PMID:7483844

GO term: CTP binding
Binding to CTP, cytidine 5'-triphosphate.
Identifier: GO:0002135
Parent terms: is a pyrimidine ribonucleotide binding; is a anion binding
